Transcription factor: HAND1 (heart and neural crest derivatives expressed 1)
Species: Homo sapiens
Database: ChEA3 tissue library, brain
Content: genes co-expressed with the factor in samples of this tissue

Co-expressed genes (300):
RHOXF1P1, KRT8, GABRP, KRT18, CDH3, CDH1, RHOXF1P3, CLDN6, PRR15, DSP, ITGB6, IGF2, WNT6, GATA3, KANK4, VTCN1, SPINT1, HSPG2, MYL7, RHOXF1P2, LYPD6B, BNC1, ANO9, VGLL1, TNFSF8,
TPM1, CPZ, HAPLN1, GDF6, GRHL2, ADAMTSL4, SP6, CTB-60B18.23, ANXA3, EPAS1, TINAGL1, PKP2, PKP3, RBBP8NL, ENPEP, KRT19, SLC2A3, CDX2, PRSS8, AHNAK, ZBED2, CTSV, LAMA5, AP1M2, FREM2,
PAPPA2, ESRP1, TBX3, EPS8L2, BCAM, ITGA9, SLC7A5, SLC27A6, LRATD2, CGB7, CLDN7, AMOT, HPGD, CRYBG2, EPCAM, KDF1, SACK1B, ANKRD63, EDDM3A, CDC42BPG, DSG2, CTB-60B18.22, NLRP7, COL5A1, KRT18P28,
MFSD6L, SLCO2A1, HAND2, F11R, NBEAL2, PTK7, ACTC1, LRRN4, MYO1D, CGN, ADAMTS18, AKAP4, FBXL21P, FOXE3, CST6, IGFBP3, ARSI, AFAP1L2, JUP, BAMBI, PPL, WDR86, ST14, CDC50B, MMP9,
PTPRF, SMTNL2, COL17A1, COL18A1, ARHGEF34P, OVOL1, ISYNA1, DAG1, PRSS12, FBN3, CCN4, DSC2, FIGNL2, PRSS22, CTAGE8, COL12A1, PERP, KB-1269D1.8, FBLN1, LAMB1, S100A11, MMP23A, SH2D4A, RAB25, JPH2,
TNFSF15, FLNB, PRAG1, VIT, CASR, SPINT2, MXRA5, ARHGEF5, TEAD3, SACK1H, HSD3B1, PODXL, CARD11, ERVV-2, COL3A1, MAN1A1, GLB1, PEAR1, YAP1, SEMA3D, GALNT3, FERMT1, RP11-761N21.2, GATA6, KLRC4-KLRK1,
MME, ERRFI1, DACT1, MPZL1, NDST1, LRRC32, DCN, LCP1, CRISP3, MDK, LGALS16, NHSL3, TGM2, PRRT4, SLC7A2, STK26, PHLDB2, EZR, FRAS1, PLSCR5, NPNT, IRF6, ARHGAP28, TJP2, PIEZO1,
AC069513.1, TJP3, ARID3A, LRP2, TBC1D1, RBPMS, LSR, POGLUT3, NTF4, NPBWR1, KRT8P45, CNOT12, FN1, WNT2, MYL9, ARHGAP29, KRT7, PGLYRP4, CAPN2, NECTIN2, CREB3L2, TP63, STXBP2, ERP27, LAMC2,
CTAGE4, CRYGN, TMEM54, MYH9, MXRA8, RGL3, CYBA, KIAA1217, TNFRSF21, ZNF703, DOK4, RBM47, ENTPD4, UTS2R, PDLIM1, PERM1, HTR1E, ABCG2, KCNK5, SEPTIN9, TBC1D3K, ADGRG6, ODAM, DENND1C, CAPN1,
ACTN1, SLC38A1, BMP4, SRC, SLC12A4, FURIN, ANKS1A, FST, CGB8, BMF, SVEP1, IQGAP1, C1QTNF6, SEMA3F, CAPN6, TMEM88, AFP, FGB, GRB7, CXCL14, PPP1R13L, TMEM82, CNN2, LAD1, RRBP1,
EPSTI1, GPR87, LMNTD2, FLNC, PAK6, IGSF3, ALOX15, ST3GAL1, GATA2, MYO5B, SBK2, AGRN, RAD23B, FSTL1, STX3, B3GNT2, MDFI, NDNF, HEPH, RBMS1, LAMC1, PDE3A, KRT16P1, CYP2S1, ADAMTS9,
BCL9L, NYNRIN, PLEKHN1, TCIM, ACTN4, ADAMTS2, OBSL1, NPPB, ARID3B, KREMEN2, EMILIN2, ZNF185, TNFRSF19, CLDN4, SSC4D, P2RY2, LMNB2, LASP1, EPHB4, SDC4, PBX2, IQGAP2, LAPTM4A, ENTPD8, LPCAT2
